GO term: negative regulation of mitochondrial fusion
Species: Drosophila melanogaster
Database: Gene Ontology annotations
Description: Any process that decreases the frequency, rate or extent of merging of two or more mitochondria within a cell to form a single compartment.
Identifier: GO:0010637
Parent terms: is a regulation of mitochondrial fusion; is a negative regulation of organelle organization; is a negative regulation of developmental process
Regulates: negatively regulates mitochondrial fusion
Aspect: biological process
Evidence codes: IGI genetic interaction; IMP mutant phenotype; ISS sequence or structural similarity

Genes annotated directly (4):
- Adck1 (aarF domain containing kinase 1): involved in, IMP PMID:31125351
- CG30159 (uncharacterized protein): involved in, ISS
- park (parkin): involved in, IGI with fzo PMID:18799731; IMP PMID:20194754
- Pink1 (PTEN-induced putative kinase 1): involved in, IGI with fzo PMID:18799731; IMP PMID:20194754
